# punctate palmoplantar keratoderma type I

Organism: Xenopus tropicalis
Source: Alliance of Genome Resources disease annotations
Evidence codes: IEA electronic annotation

A punctate palmoplantar keratoderma that is characterized by multiple hyperkeratotic centrally indented papules that develop in early adolescence or later and are irregularly distributed on the palms and soles.

Associated genes (1):
- aagab (alpha and gamma adaptin binding protein): implicated via orthology, IEA based on AAGAB (Hsa)

Identifier: DOID:0080214
Synonyms: Buschke Fischer Brauer syndrome; keratodermia palmoplantaris papulosa, Buschke-Fischer-Brauer type; keratosis palmoplantaris papulosa; KPPP1; PPKP1; PPKP1A
Parent terms: is a punctate palmoplantar keratoderma
